# defense response to symbiont

Organism: Xenopus tropicalis
Source: Gene Ontology annotations
Aspect: biological process
Evidence codes: IEA electronic annotation

Reactions triggered in response to the presence of a symbiont that act to protect or prevent damage to the host.

Genes annotated directly (2):
- ripk2 (receptor interacting serine/threonine kinase 2): acts upstream of or within, IEA
- jak2 (Janus kinase 2 (a protein tyrosine kinase)): acts upstream of or within, IEA

Further genes annotated to more specific terms (235):
LOC100496379, ifit5, h2bc11, LOC100135349, LOC100124781, fcn2, LOC105946032, LOC101731350, LOC105945150, XB5729975, LOC100491920, LOC100488000, traf6, XB5783657, ifih1, LOC116407562, fcn3.2, LOC101733516, LOC100485927, LOC101732705, LOC116407931, LOC101733194, LOC100493962, LOC116407504, LOC108644876,
LOC100487577, tlr1, LOC100485381, trim39l.3, alpk1, LOC100487072, fcn1, rigi, LOC105945624, trim62, trim21, bpi, trim69.2, LOC100489864, LOC105947556, XB5772270, XB5960628, ankhd1, pld3, LOC116406577, trim72, MGC107908, irak1, LOC116411635, LOC100485478,
myd88, LOC100489697, LOC594984, stat2, LOC116408236, LOC100488610, LOC101734683, LOC100489379, cfb, LOC100489639, fcer1g, LOC116407621, LOC100491243, LOC116408243, ecsit, LOC101732196, trim50, LOC116408365, XB5765006, h2bc21, LOC116407591, LOC105947509, LOC100487218, LOC116408235, trim13,
zdhhc1, relb, tifa, LOC101730417, LOC108645161, LOC100495931, ankrd17, LOC105947078, LOC100491979, dapk1, xnf7, LOC108647843, LOC101733070, LOC101734678, tlr6, tmeff1, trim59, LOC116406488, LOC116408242, LOC101733339, trim55, LOC100491764, XB5762393, h2bc12, LOC108645149,
XB5729271, XB5889249, malt1, ppp1r14b, LOC100495637, ifit5 (provisional), LOC101734035, LOC116408245, LOC100491906, MGC147490, LOC105947074, ifit1b, LOC100490339, LOC116406427, LOC100490513, LOC100495722, LOC100496318, MGC79670, LOC101731636, stat4, rel, tlr2, LOC116408935, card8, LOC116408234,
LOC101732446, LOC116408230, otulin, XB5796700, LOC100489068, bpil, mid1l2, LOC101733644, cybc1, rela, XB5998702, LOC100497860, LOC448367, trim25, dhx58, LOC100496627, LOC100485004, LOC116411653, LOC108644487, LOC100497727, LOC101734074, LOC116408941, LOC100494780, LOC101735168, trim54,
LOC105945814, LOC100486775, LOC101730243, LOC116411489, bpi.4, bpi5, LOC100492977, LOC100485312, zbp1, trim14, tlr14.3, LOC116408362, XB5961859, LOC108644814, LOC100145779, trim27, LOC116406862, LOC116408231, LOC100495885, LOC116408237, trim8, LOC116408238, LOC100495443, sting1, morc3,
traf3, LOC116410826, LOC101730305, trim47, tlr14.2, LOC101732105, ifnl3, LOC100492519, LOC100494464, trim63, XB5759442, LOC105945218, LOC100485358, LOC101731211, XB5734592, adam15, LOC116408247, XB5836359, tlr3, LOC108644458, LOC100493468, LOC100496194, pglyrp1l, cxcl16, LOC100486954,
LOC100494585, LOC116408241, dhx15, trim39l, LOC116410827, LOC116408364, LOC101731067, trim65, LOC100496532, irak4, LOC100498172, XB5836481, LOC100497570, LOC100488861, shfl, MGC107780, MGC108470, LOC100493748, pycard, LOC100485429, LOC116407558, rarres2, LOC100498553, fcn2l, stat1,
LOC116407559, LOC100486481, LOC100490328, LOC100487106, LOC101730950, ifnl3.4, ptx3, pglyrp1, LOC100493150, trim69

Identifier: GO:0140546
Parent terms: is a defense response to other organism
Child terms with annotated genes: antimicrobial humoral response (11); innate immune response (234)
